# Cerebral Atherosclerosis

Organism: Homo sapiens
Source: Harmonizome dataset DisGeNET Gene-Disease Associations
Set type: disease
Association: gene-disease associations curated from genetic association studies
Measurement: genetic association by data aggregation from genome-wide association and other genetic association studies

Genes (9):
- PON1 (paraoxonase 1)
- APOE (apolipoprotein E)
- MTHFR (methylenetetrahydrofolate reductase)
- IL1A (interleukin 1 alpha)
- VEGFA (vascular endothelial growth factor A)
- GSTO1 (glutathione S-transferase omega 1)
- MMP9 (matrix metallopeptidase 9)
- CRP (C-reactive protein)
- TSPO (translocator protein)

Link: https://www.disgenet.org/browser/0/1/0/C0007775
